# Ulcer

Organism: Rattus norvegicus
Source: Rat Genome Database disease ontology annotations
Evidence codes: IEP expression pattern; ISO sequence orthology

A lesion on the surface of the skin or a mucous surface, produced by the sloughing of inflammatory necrotic tissue.

Genes annotated directly (10):
- Gstm1 (glutathione S-transferase mu 1): susceptibility, ISO PMID:23590899
- Hif1a (hypoxia inducible factor 1 subunit alpha): IEP PMID:12368217
- Ppif (peptidylprolyl isomerase F): ISO from CTD PMID:20668000
- Ccr5 (C-C motif chemokine receptor 5): ISO PMID:18008231
- Ddit3 (DNA-damage inducible transcript 3): ISO from CTD PMID:20668000
- Mmp14 (matrix metallopeptidase 14): ISO PMID:12452868
- Fgf2 (fibroblast growth factor 2): IEP PMID:21600881
- Mmp2 (matrix metallopeptidase 2): IEP PMID:16934674; ISO PMID:12452868
- Mmp3 (matrix metallopeptidase 3): ISO PMID:15750195
- Itgb3 (integrin subunit beta 3): susceptibility, ISO PMID:21813062

Further genes annotated to more specific terms (142):
Timp1 Fgfr2 Cxcl10 Faslg Muc5ac Idua Mefv Gnaq Hspa1b Gsr Il5 Egf RT1-Db1 Il33 Hspa1a F11r Igf1r Tjp1 Nod2 Notch1 Il25 Nos3 Cat Ptx3 Mmp13
Gast Angpt2 Il27 Tbx21 Hpgd Adm Ptger1 Cldn3 Pepd Plcb3 Mir21 Oxtr Alb Stat4 Bmp4 Vdr Agt Slc11a2 Il15 Cblif Ptgs1 Il2ra Psca Tek Stk11
Casp3 Setd5 Mir17 Cldn4 Mir223 Hspd1 Mir29a Il13 Sst Egfr Efemp1 H19 Stat3 Vegfa Il1b Muc6 Il23a Abo Psmc5 Hfe Nrg1 Epo Vps13b Tgfb1 Pstpip1
Angpt1 Cyp2c6 Ccl5 Tlr4 Adipoq Igf1 Trpv1 Il10 Fas Ptgs2 Oxt Tfrc Lama3 Ngf F13a1 Plat Mbl2 Kdr Bcl2 Ager Vgf Bad Foxo4 Cck Mapk1
Kcna1 Gja1 Aco1 Pla2g4a Psmb9 Ptger2 Masp2 Hmox1 Il6 Hrh3 Nlrp3 Tff1 Fos Il17f Iapp Ghrl Bcl2l1 Itgam Pdgfa Mapk3 Crp Mc4r Esr2 Nos2 Icam1
Mir210 Egr1 Ada Mmp9 Ptges Itgb2 Serpinf1 Edn1 Lep Tnf Lepr Cftr Pdgfra Ikbkg Col18a1 Slc11a1 Cnr1

Identifier: DOID:9005175
Synonyms: Ulcers
Parent terms: is a Pathologic Processes
Child terms with annotated genes: peptic ulcer disease (95); corneal ulcer (5); chronic ulcer of skin (48); Oral Ulcer (7); digital ulcer (2)
